carboxylic acid transport
Mus musculus, Gene Ontology annotations

The directed movement of carboxylic acids into, out of or within a cell, or between cells, by means of some agent such as a transporter or pore. Carboxylic acids are organic acids containing one or more carboxyl (COOH) groups or anions (COO-).

Identifier: GO:0046942
Parent terms: is a organic acid transport
Child terms with annotated genes: sulfur amino acid transport (14); beta-alanine transport (3); dicarboxylic acid transport (88); tricarboxylic acid transport (7); asparagine transport (8); monocarboxylic acid transport (163); sialic acid transport (1); aromatic amino acid transport (14); branched-chain amino acid transport (14); L-amino acid transport (93); gamma-aminobutyric acid transport (20); glycine transport (19); ornithine transport (7); phenylalanine transport (5); threonine transport (1); alanine transport (20); serine transport (9); hydroxyproline transport (1); D-amino acid transport (8); icosanoid transport (46); carboxylic acid transmembrane transport (148); ganglioside GM1 transport to membrane (1)
Aspect: biological process
Further genes annotated only to more specific terms: 325
Evidence codes: IMP mutant phenotype; ISO sequence orthology

Genes annotated directly (2):
- Atp1a3 (ATPase, Na+/K+ transporting, alpha 3 polypeptide): acts upstream of or within, IMP PMID:33544780
- Slc13a3 (solute carrier family 13 (sodium-dependent dicarboxylate transporter), member 3): involved in, ISO PMID:15836629
